Phenotype: resistance to chemicals: normal (G418)
Species: Candida albicans SC5314
Database: Candida Genome Database phenotype annotations
Parent terms: is a resistance to chemicals: normal

Genes whose perturbation gives this phenotype (2):
- PMT6 (dolichyl-phosphate-mannose-protein mannosyltransferase): null, homozygous diploid, classical genetics PMID:10809683
- PMT1 (dolichyl-phosphate-mannose-protein mannosyltransferase): null, heterozygous diploid, classical genetics PMID:9694829
